# MAPK6/MAPK4 signaling

Organism: Homo sapiens
Source: miEAA, miRPathDB Reactome mature

microRNAs (48):
- hsa-miR-107
- hsa-miR-126-5p
- hsa-miR-130a-3p
- hsa-miR-130b-3p
- hsa-miR-148a-3p
- hsa-miR-152-3p
- hsa-miR-15a-5p
- hsa-miR-16-5p
- hsa-miR-185-5p
- hsa-miR-186-5p
- hsa-miR-200b-3p
- hsa-miR-200c-3p
- hsa-miR-212-3p
- hsa-miR-221-3p
- hsa-miR-224-5p
- hsa-miR-29a-3p
- hsa-miR-301a-3p
- hsa-miR-301b-3p
- hsa-miR-302a-5p
- hsa-miR-30c-5p
- hsa-miR-324-5p
- hsa-miR-331-3p
- hsa-miR-34c-3p
- hsa-miR-3619-3p
- hsa-miR-3666
- hsa-miR-3668
- hsa-miR-378a-3p
- hsa-miR-382-3p
- hsa-miR-3935
- hsa-miR-4260
- hsa-miR-429
- hsa-miR-4295
- hsa-miR-4509
- hsa-miR-451a
- hsa-miR-454-3p
- hsa-miR-4643
- hsa-miR-4776-5p
- hsa-miR-4795-3p
- hsa-miR-615-3p
- hsa-miR-628-3p
- hsa-miR-651-3p
- hsa-miR-652-3p
- hsa-miR-653-5p
- hsa-miR-671-5p
- hsa-miR-744-5p
- hsa-miR-8074
- hsa-miR-92a-3p
- hsa-miR-99a-5p
